TIGD7 (tigger transposable element derived 7)
Homo sapiens, ChEA3 tissue library, all tissues

Content: genes co-expressed with the factor in samples of this tissue

Co-expressed genes (300):
ZNF227, ABHD17AP6, SNAI3, EXOC8, CLIP4, COX5BP6, AMD1, HSD17B1, THNSL1, CEP57L1, TMED1, RP5-1147A1.1, ATP11C, C21orf91, MGAT2, BTF3P8, YWHAQ, RP11-475I24.1, PROM1, NSUN5, REM2, RP11-403B2.10, ITFG1, RP3-425C14.6, ZXDA,
RP5-1057J7.1, YBX1P4, AC098831.4, RP1-39G22.4, MTFR1L, ZNF253, AC073410.1, ZNF235, ZNF197, FBXL15, SLC75A1, CALM2, FAM117A, RP11-286H14.4, BRINP2, NEK1, TPGS1, BEND5, LZTFL1, RP11-119F7.3, RP11-293A21.2, ZNF569, FCF1P2, PYURF, RP11-111F5.5,
SRP9, ATL1, SMARCE1, PIGY, PCNPP3, EID1, TLL2, SSXP10, SLC38A7, AASDHPPT, PRPF31, HDGFP1, IFI44, SCAF11, EIF4G2, GOLGA7, C9orf72, PSMA2P2, RP4-607J2.1, PPIP5K2, NUDT11, HNRNPH2, PCDHB2, GPR174, IFT74,
MACROH2A2, TRBJ2-4, RNF2, HSF2, TEFM, CD164, BAG5, PPM1AP1, PRKD1, ZNF595, TXNDC16, LYRM1, CXADR, DDX5, ZNF610, TXNRD2, PCDHA8, SEPTIN7, NREP, ZNF75D, TSN, CTC-412M14.5, CCDC90B, RPSAP3, HNRNPDL,
EFNA5, HNRNPLL, PROKR2, CCDC112, RP11-231E6.3, VTA1, SLC16A14, SMC3, BTF3L4, RP11-137J7.3, ZNF804B, PCDH11Y, AC073415.2, CCDC138, PDPN, TXNL1, BEX4, PGBD4P1, ZNF708, ZFAND6, TSC22D1, PDE1A, TMCO1, NAP1L3, ZNF682,
CNN3, ZNF260, PRSS30P, NUDT16L2P, GLMN, ZNF837, NCBP2, ZNF107, ZNF555, API5, CYP4F32P, CH17-472G23.1, FNBP1L, TERF2IP, PFN2, ERLEC1P1, ZBTB33, CGGBP1, GPBP1, WASF1, DCAF4L2, KLHL42, SMIM11, MAGEB16, DEUP1,
ATXN10, VMA21, KIFAP3, ZNF570, MED9, RBBP4P1, RPSAP12, CTC-493P15.2, NKRF, MBIP, MINPP1, ESD, CD200, ERGIC2, RESF1, TDG, DAZL, PAFAH1B3, CTD-2537I9.19, HERPUD1, MACIR, PARP4P1, MBTPS2, LRFN5, ZNF214,
RPS2P48, PPP1R3G, SLC35A5, MLLT11, SSBP2, TPGS2, RP11-927P21.8, REEP1, SMARCA5, SARAF, PIGFP2, UBA5, DLX6, MRRFP1, SPATA2P1, GPHA2, AP1AR, ZNF177, MSMO1, RP11-995C19.2, GNG2, STYX, CSE1L, RP11-438L7.3, NUDT21,
RFX3, MAD2L1, PAIP2, ODAD2P1, CCT6B, KRT86, ASCL1, ISCA1P1, NXPH2, UBE2D4, FAM162B, URGCP, ZRANB2, CNEP1R1, SYN3, HMGB1P26, UTP18, DCTN4, HDAC2, CRYZL1, RCHY1, RP11-561C5.4, MPHOSPH9, PSPHP1, PJA1,
PPP2R5E, NQO2, MAPRE2, AC008914.1, RP11-654E17.2, CRMP1, ARMC1, TTC12, BTBD17, OR13E1P, ANKRD13C, TCEA1, ABCA17P, MAGED1, SCOC, NACAP8, TLE1P1, THUMPD2, EIF3L, USP9YP14, UBE2E3, ZNF654, RP11-798G7.4, PUS7L, GCGR,
JAKMIP2, SRPK2, RCN2, TRMT10C, RAB18, SMURF2P1, DCTN6, PDS5B, TMEM67, RPL13AP23, NPM1P12, UBLCP1, RP11-33B1.1, MRAP, XKR9, WASF4P, RBBP4P5, USPL1, OARD1, NGRN, RNFT1, SACM1L, ACOT1, ZNF649, ZNF585A,
C4orf51, SAMTOR, DCK, RPSAP9, SLC71A1, PPP4R2, KMT2E, SRSF1, PAPSS1, VBP1, CEP57, PCDHA3, RCBTB2, PTBP2, RP11-118H4.1, TRAM1L1, CDK17, HNRNPK, HMGB1, CASP16P, KRT89P, EXOG, OR51J1, RO60, ATAT1
